Organism: Bos taurus
Source: Gene Ontology annotations
Aspect: biological process
Evidence codes: IEA electronic annotation

Genes annotated directly (1):
- ZDHHC7 (zinc finger DHHC-type palmitoyltransferase 7): involved in, IEA

Further genes annotated to more specific terms (197):
CPTP TIGAR FBXL4 DFFA FOXK1 ACTN3 USP25 MTM1 BAG6 SNCA PPTC7 SORL1 TIMP3 IGF2BP1 RASIP1 FLCN DAPL1 TRDMT1 USP38 SF3B3 RYBP SYNCRIP HSP90AB1 NRDE2 NOCT
PHAX PPP1R3B BCL2 LOC112442231 AXIN2 TTC36 METTL14 MEIOC MTOR TARDBP FBP1 GABARAPL2 CIDEC APOA2 DHX36 RBM47 MAD2L2 AZIN2 SIRT2 N4BP1 FEZ1 TENT4A ANGEL2 TIMP4 THRAP3
UFSP2 SVIP CDK5RAP3 CBX4 GIPC1 G3N0R6 UBQLN4 ETFBKMT IL10RA ADGRB1 FEZ2 PML LZTS1 PRRC2A PLIN5 ELAVL1 PDE3B STYX IL10 EIF4G2 TRAF3IP2 PPP2CA RRAGB TIMP2 BMF
SGTA MARCHF7 RILP TENT2 BSCL2 CAMLG NCOR1 RGP1 LAPTM4B DHX34 PAK4 CSNK2B RRAGD DND1 DMWD USP14 NELL1 LARP1 RNH1 ALK HMGCR DAP STAT3 DDRGK1 TENT5B
TENT5D OGT E2F1 APOC3 PABPC1 NICOL1 ZFP36 BAG5 UBXN1 ELAVL4 LOC521746 NRBP2 CRYZ AKT1 TENT5C RPTOR YBX1 KAT2B ADRA2A KAT2A TPT1 IGF2BP3 F1N7K4 DHX9 PRMT6
FXR1 TIMP1 MTMR9 HNRNPD METTL1 RRAGA LRPPRC QSOX1 PFKFB1 TRIM39 TIRAP METTL3 CTSA GPLD1 ADARB2 OPHN1 NOP53 PARK7 TRIM63 PRKACA FHIT INS FAM76B UCHL5 NAF1
SNRNP70 IRAK3 SMCR8 TENT4B QKI IKBKE LEPR F1MXF0 RPL11 UBXN2A TMEM39A ATP2B4 CLEC16A LRRK2 WNK1 EGFR PSMF1 TRAF2 LOC539009 USP36 EIF4G1 RPL23 CSNK2A2 EP300 WAC
CSDE1 USP5 HIPK2 HDAC6 VIP MAP1A CIDEA PRKCG LEP LOC507930 A0A3Q1LVG5 NQO1 IL1B SNX12 TRAF5 ALAD SIRT6 KDM4A HNRNPAB PHF23 TAF9 ZC3H14

GO term: negative regulation of catabolic process
Any process that stops, prevents, or reduces the frequency, rate or extent of the chemical reactions and pathways resulting in the breakdown of substances.
Identifier: GO:0009895
Synonyms: down regulation of catabolic process; down-regulation of catabolic process; downregulation of catabolic process; negative regulation of breakdown; negative regulation of catabolism; negative regulation of degradation
Parent terms: is a negative regulation of metabolic process; is a regulation of catabolic process
Regulates: negatively regulates catabolic process
Child terms with annotated genes: negative regulation of autophagy (49); negative regulation of nucleotide catabolic process (10); negative regulation of amine catabolic process (1); negative regulation of protein catabolic process (71); negative regulation of glycogen catabolic process (1); negative regulation of lipid catabolic process (16); negative regulation of RNA catabolic process (54); negative regulation of DNA catabolic process (2)
